GDP-mannose metabolic process (GO:0019673)
Mus musculus, miEAA, GO Annotations indirect mature

microRNAs (5):
mmu-miR-466i-3p, mmu-miR-190a-5p, mmu-miR-504-5p, mmu-miR-9-5p, mmu-miR-494-3p
